TG(16:1(9Z)/18:0/20:1(11Z))[iso6]
Homo sapiens, Harmonizome dataset HMDB Metabolites of Enzymes

Link: http://www.hmdb.ca/metabolites/HMDB05424
Set type: metabolite
Association: protein-metabolite associations by manual literature curation
Measurement: association by literature curation

Genes (30):
LIPA PNPLA3 PNLIPRP2 PLIN4 MTTP MOGAT1 MOGAT3 CPT1B CES1 MGLL PNLIPRP3 PNPLA2 CPT1A MOGAT2 CPT2 PNPLA4 LIPG CEL GPAT3 APOC2 LIPF PNLIPRP1 LIPC PNLIP PLB1
DGAT1 LIPE P4HB LPL DGAT2
